Phenotype: jerky movement
Species: Mus musculus
Database: Mouse Genome Informatics, Mammalian Phenotype annotations of single-gene genotypes
Description: continuous, abrupt, faltering motions of the whole body or a portion of the body
Identifier: MP:0005424
Synonyms: choreic movement; twitching; waltzing
Parent terms: is a abnormal motor coordination/balance

Genes whose perturbation gives this phenotype (27):
- Hgs (HGF-regulated tyrosine kinase substrate): Hgs<tn>/Hgs<tn> PMID:6024256
- st (shaker-short): st/st PMID:16577598
- Dync1h1 (dynein cytoplasmic 1 heavy chain 1): Dync1h1<Swl>/Dync1h1<+>
- Grid2 (glutamate receptor, ionotropic, delta 2): Grid2<ho-4J>/Grid2<ho-Tg37Inra> PMID:9383282
- Aspa (aspartoacylase): Aspa<tm1a(EUCOMM)Wtsi>/Aspa<tm1a(EUCOMM)Wtsi> PMID:21625469
- Scn1a (sodium channel, voltage-gated, type I, alpha): Scn1a<tm1Kzy>/Scn1a<tm1Kzy> PMID:17537961
- Mut810: Mut810/Mut810<+>
- Aff1 (AF4/FMR2 family, member 1): Aff1<Rob>/Aff1<+> PMID:12629167
- Dmrt3 (doublesex and mab-3 related transcription factor 3): Dmrt3<tm1Hgc>/Dmrt3<tm1Hgc> PMID:22932389
- nmf356: nmf356/nmf356
- nm3: nm3/nm3 PMID:14966677
- Shsm: Shsm/Shsm<+>
- Hprt1 (hypoxanthine phosphoribosyltransferase 1): Hprt1<tm1Detl>/Hprt1<tm1Detl> PMID:9413985; Hprt1<tm1Detl>/Y PMID:9413985
- rg: rg/rg
- Hmbs (hydroxymethylbilane synthase): Hmbs<tm1.1Rjde>/Hmbs<tm1.1Rjde> PMID:30615115
- Prrt2 (proline-rich transmembrane protein 2): Prrt2<tm1a(KOMP)Wtsi>/Prrt2<tm1a(KOMP)Wtsi> PMID:28007585; Prrt2<tm1a(KOMP)Wtsi>/Prrt2<+> PMID:28007585
- Kcnj10 (potassium inwardly-rectifying channel, subfamily J, member 10): Kcnj10<tm1Lst>/Kcnj10<tm1Lst> PMID:10908613
- Mut960: Mut960/Mut960<+>
- Kcnq1 (potassium voltage-gated channel, subfamily Q, member 1): Kcnq1<m1Anu>/? PMID:22219655
- Oca2 (oculocutaneous albinism II): Oca2<p-cp>/Oca2<p-cp> PMID:1495987; Oca2<p-bs>/Oca2<p-bs>
- Nox3 (NADPH oxidase 3): Nox3<het-5J>/Nox3<het-5J>
- Myo7a (myosin VIIA): Myo7a<sh1>/Myo7a<sh1>
- Ppt1 (palmitoyl-protein thioesterase 1): Ppt1<tm1Hof>/Ppt1<tm1Hof> PMID:11717424
- Trak1 (trafficking protein, kinesin binding 1): Trak1<hyrt>/Trak1<hyrt> PMID:16380713
- Ppt2 (palmitoyl-protein thioesterase 2): Ppt2<tm1Hof>/Ppt2<tm1Hof> PMID:11717424
- Ddc (dopa decarboxylase): Ddc<tm1.1Nwlh>/Ddc<tm1.1Nwlh> PMID:23275025
- Atp2b1 (ATPase, Ca++ transporting, plasma membrane 1): Atp2b1<Tg(Thy1-CHMP2B*)1Rene>/Atp2b1<+> PMID:27329763; Atp2b1<Tg(Thy1-CHMP2B*)1Rene>/Atp2b1<Tg(Thy1-CHMP2B*)1Rene> PMID:27329763
